Organism: Arabidopsis thaliana
Source: Plant Cistrome DAP-seq (O'Malley et al. 2016)
Assay: DAP-seq on PCR-amplified, unmethylated leaf genomic DNA
Peaks: 576
Target rule: peak summit from 1,000 bp upstream to 200 bp downstream of the gene start

Genes with a peak near their start (240):
AT2G01560, LHCB6, LYK5, SDR3, AT4G22640, AT5G24040, AT3G24065, PSY1R, AT4G39830, AT1G30720, AT5G44090, AT2G36440, IQD18, AT4G16840, MKS1, TAF4B, AT1G69660, TRI, AT1G51850, AT3G02590, BIO1, AT1G74780, AT1G23710, AT2G40113, AT3G46600,
AT4G20100, AT3G15518, AT1G74770, ORP3C, LYM2, AT1G04500, EER4, AT1G51790, AT2G05752, AT3G04721, AT4G24310, AT1G77655, AT2G05755, AT3G14740, AT5G40980, AT1G74610, AT5G12060, AT3G20460, AT2G47550, AT1G74620, LEA14, AT5G42330, CRK10, MAP70-2, AT1G02360,
AT4G24300, AT1G10180, GASA4, ABCG28, LUT1, IWS1, AT1G23840, ABCA9, FDM1, AT1G33610, AT4G39580, AT4G03460, AT2G45406, SLY2, AT1G03370, AT1G19380, AT5G37450, OTP87, AT3G21650, AUG1, CNGC8, GSA1, CERK1, AT3G42970, OVA5,
AT3G57700, AT4G04480, AT3G19780, AT3G51330, AT3G47110, AT4G20920, AGL66, AT2G42060, UBC33, AT1G54440, AT2G08986, CSN5A, AT3G13500, AT1G70420, AT1G02405, AT1G59910, AT2G01010, LBD26, AT1G76070, ACLA-1, CNBT1, AT5G59990, Cand6, AT1G15670, PP2C5,
AT5G62420, AT1G26100, PPI2, AT1G02750, AT1G63740, AT4G34480, AT1G66910, AT1G76780, AT3G27150, AT1G09410, CRK23, AT5G11970, AT2G01023, CARA, AT3G59695, DMP1, CNX5, WAKL2, AT1G78190, emb2746, AT5G41170, AT1G01100, AT5G41100, ACA1, PERK9,
AT5G39020, AT1G02740, NAK, AT2G47680, AT5G62260, AT1G60783, AT5G38990, AT2G36410, AGP11, HLECRK, AT4G00005, ELF5A-3, AT5G15050, AT1G48640, AT1G54445, POLA2, AT5G32450, SYP112, AT1G02410, AT4G13550, AT4G16195, AT5G57230, NIP4;2, AT4G27657, MEK1,
GH9B17, AT1G54355, AT1G52050, AT3G04220, AT2G29790, AT5G60750, AT1G74750, AT2G38550, AT4G20770, AT3G21130, AT5G10340, RBOHD, AT2G34930, PR4, AT1G15825, AT3G54520, AT5G48605, AT2G23200, AGP6, AT1G19240, AT2G16586, WRKY29, CK1, WAKL4, THO7,
CYP81D7, ABCB12, CYP81D3, AT1G26380, LOG5, AT2G47690, PUB12, AT3G24600, AT3G53600, EMB3123, UGT71C5, AT2G40765, AT4G39820, AT5G59410, AT5G03380, VSR5, AT1G17010, AT3G27930, MIR166e, AT2G40085, TET13, AT5G39770, AT5G03390, AT5G55600, CRK11,
GRP19, AT1G72141, CYP78A8, PER4, ALPHA-VPE, AT3G17850, AT2G46493, AT5G45660, AT4G11521, AT4G19220, AT2G46494, AT5G55610, TT2, AT5G40981, NAC044, AT3G26910, AT1G15830, AT5G59540, AT5G38440, AT5G64541, AT5G18210, AT3G29000, AT3G06530, AT5G64540, AT1G09195,
AT1G31220, NPC1, AT5G55131, SCRL9, ABCB17, AT1G17640, AT4G24290, AT4G34150, AT5G38270, AT4G34180, AT2G14635, AT1G67635, MMD1, PMP22, AT3G13800

Regulon: WRKY40 binding targets
Family: WRKY
Product: WRKY DNA-binding protein 40
GEO sample: GSM1925712
